Organism: Mus musculus
Source: TFLink, small- and large-scale evidence (part 3 of 4)

Targets, continued:
Shoc2, Fam13c, Tmem127, Glb1l, Fras1, Akr1b10, Tmem263, Ttc19, Nxph3, Phyh, Odad1, Eri1, Bub1b, Prrc2c, Itpkc, Gm43720, Rfc1, 1810010H24Rik, Fgfr4, Chaf1b, Hgs, Stk25, Aebp2, Coro1c, Taf4,
Rsrc2, Slc9a1, Tmed3, Rhot2, Dis3, Hpgd, Gcsh, Layn, Nubpl, Adamts8, Amigo3, Kpna6, Sipa1l1, Pogk, Nudt4, Cystm1, Bcl7b, Zfyve9, Ccdc107, Haghl, D130052B06Rik, P2rx6, Galns, Fez1, Tmc3,
Kdm3a, Elmo2, Mall, Rab3gap2, Ddhd2, Top3b, Matn2, Uggt2, Ptrh1, Pros1, Shld1, 4930595D18Rik, Gm13889, Tubd1, Lax1, Fancd2, Mtnap1, Atrn, Lrfn1, Zfp788, Ctu2, Foxo3, Dgkd, Rbsn, Ubxn8,
Hps1, Zfp526, Mios, Ccr4, Spink4, Dpm2, Cerkl, Stard6, Eif5, Kras, Cyp2w1, Vamp8, Dbndd2, Ercc6l2, Meaf6, Cep55, Fn3krp, Frmpd1, Bahcc1, Pspc1, Irf8, Lcn6, Slc7a1, Krtap5-2, Arpc3,
Arhgap36, Cdc23, Ccdc74a, Dmpk, Ess2, Cox8a, Lin52, Oma1, Plekha4, E2f6, Zfp618, Slc47a2, Ephx1, Parp14, Rnf39, Spata31d1d, Zfp90, Cltc, Cryaa, Sp7, Wfdc21, Tiprl, Dmrtb1, Prkcz, Kdsr,
Zfp30, Fndc3b, Neil2, Gpr137, Psmd5, Cndp2, Lrfn5, Neurod1, Sec23b, Asap1, Ceacam3, Prr14, Inka1, Rnf5, Zfp750, Muc2, B3galnt2, Ptrh2, Cer1, Abcg2, Gm3411, Fam149b, Kctd21, Il10rb, Exosc4,
Zc3hc1, Arhgef18, Psme3, Nrdc, Rufy3, Keap1, Slc60a2c, Krtcap3, Foxr2, Pim2, Kcnj3, Tulp1, Cfap91, Trp53inp1, Hapln3, Niban2, Kcnc2, M6pr, Zmat2, Eid2, Nucb2, Cux1, Spata1, Lrp11, Paip2,
Fam20b, Hapln4, Slc12a6, Ighmbp2, Siglec15, Echdc1, Map3k10, B4galt7, Ccdc134, Fkbp1b, Snca, Cep192, Hsf4, Taf7, Me2, Kdm8, Zfp174, Stard13, Usp51, Commd6, Cracr2a, Cntd1, Rab5if, Hltf, Abca8a,
Psmb9, Zscan20, Pam16, Sgpl1, Zfp1007, Slc39a2, Rassf6, Pafah1b1, Rnf207, Tk1, Trmt11, Hspa1b, Paqr5, Slc25a11, Lyrm9, Tmem179, Dusp19, Lrfn3, Sp9, Efcab14, Slc22a4, Elp5, Sapcd2, Rad54b, Gbx1,
Lrsam1, Fbp1, Khdrbs1, AA474408, Gtf3c3, Nipbl, Ndufaf8, Adgrb2, Prdm4, Zfr2, Stk24, Birc5, Aldh1a3, Mtch2, Tbc1d31, Foxc2, Sec31b, Lsg1, Tmem102, Gprin1, Ubl7, Rnft1, Ecd, Plaat5, Nifk,
Hoxb1, Psmg3, Piezo2, Klf14, Atic, Abitram, Aldh1l1, Rnf215, Cfap300, Srms, Npcd, Rpl21, Fam217b, Wdpcp, Tox2, Phkg2, Zfp518a, Nrbp1, Smim33, Rdh11, Ehd3, Tspan5, L2hgdh, Vamp3, Paxbp1,
Syn3, Zdhhc1, Mrpl13, Ccdc177, Kdm4c, Kif2c, B3galnt1, Gm28053, Luzp1, Cyth4, Rrp7a, Sdad1, Marchf1, Zfp606, Gpr17, Slc10a7, Vmn1r87, Pigz, Emg1, Gm26620, Trdmt1, Zmynd15, Amacr, Foxj3, Map3k20,
Tceal3, Bud13, Pafah1b3, Crnkl1, Pvr, Src, Cdk15, 4931422A03Rik, Asb12, C2cd3, Ncoa4, Cr2, Acsl1, Smad7, N4bp1, Hif1a, Ccdc122, Samd14, Naglu, Fam110c, Lemd3, Hoxd8, Inka2, Ginm1, Nrg3,
Nipsnap2, Trim65, Polr3f, Fbxo41, Pitpnb, Hdac1, Chaf1a, Slc29a3, Fahd1, Tmem176b, Tmtc3, Dcpp2, Kncn, Drosha, Grk3, Sec22a, Zfp687, Fibcd1, Sugct, Fbxo10, Man2c1, Mier1, Ift70a2, Lnx2, Glmp,
Spin2c, Taf5l, Garin1a, Ntn4, Tnfrsf23, Ethe1, Ssrp1, Mrps14, Med9, Alg12, Tlk2, Eif4g2, Wnt3a, Adcy6, Bpi, Brd2, Twsg1, Dnajc5, St8sia4, Slc13a4, Crem, Gm10840, Cobll1, Bscl2, Gm815,
Ctdspl2, Lin37, Lrrn4, Ncf2, Fos, Btbd6, Krt222, Tirap, Strap, Wnt7b, Trgv2, Cox20, Ascl2, Nrp1, Hoxb9, Hsph1, Lemd2, Rasd1, Dda1, Cmas, Ctnnd2, Sdhaf1, Kpna3, Dntt, Bcat1,
Xkr4, Gm5447, Or6c1, Cep78, Nf1, Pgap3, Golga4, Pkp4, Rpia, Appl2, Neurog3, Aldoc, Grid1, Fxyd5, S100a3, Cdca4, Tmod1, Itga3, Tbx1, Ptp4a1, Fgd1, Rabgef1, Rgs20, Ep400, Ppp1r1a,
Ppid, Lypd6b, Myo15b, Ak4, Mrpl58, Zfp326, Ovol3, Bnc2, Gm17455, Ocrl, Fam241a, Atp2c2, Scara3, Snx22, Zfp454, Gipr, Rbp7, Mtrf1l, Zyg11a, Cmtm8, Dnm1, Eci1, Dmxl2, Wfdc15a, Pacrgl,
Kdm4a, Zbtb22, Rreb1, Pcbd2, Fgfr1, Chst9, Ston1, Nox4, Nme3, Selenof, Gtse1, Iqch, Hvcn1, Accsl, Agap1, Nudt1, Rasd2, Use1, Utp15, Camk2d, Ccdc77, Mymk, Cd9, Clec4a3, Mxd3,
Zfp503, Rnf217, Tram1, Mis18a, Reep3, Nfkb2, Zfp623, Ubald2, Gjb3, Ptk2, Cyrib, Ncor2, Mrpl51, Lekr1, Pfkfb2, Defb42, Mars2, Dync2li1, Pgr, Frmd3, Trim12c, Abca4, Sulf1, Hp1bp3, Pou2af3,
Nfkbia, Dip2b, Vps35l, Cpsf6, Zbtb47, Slc4a1ap, Atf6b, Oard1, Wipf3, Galnt9, Dcaf1, F930017D23Rik, Bcs1l, 6330409D20Rik, Tbx5, Depp1, Tapt1, Tmbim4, Acyp1, Tada3, Ccdc50, Cdv3, Ints7, Rhbdd3, Serac1,
Zdhhc9, Fosl1, Ankle1, Ssh1, Caml, Rasl2-9, Ly6g6e, Klf7, Cdk1, Atg10, Glra4, Gbp4, Clip1, Zfp369, Ranbp17, Cnot7, Galnt7, Ccdc110, Tmem9, Itpripl1, Prr11, Ppih, Copg2, Cryl1, Zbtb7a,
Taok2, Abcd2, Slc41a3, Prss52, Prkd2, Lsm2, Kcnj11, Rcan3, Nek11, AU041133, Nup133, Ppp1r37, Macroh2a1, Asb13, Nat9, Mtres1, Wdsub1, Cfap97d1, Zfp949, Acp7, Rangrf, Rab17, Lysmd3, Glul, Mlh3,
Ptpn6, Tedc2, Gnmt, Ddx31, Ifi27l2a, Mzf1, Bin3, Slc27a3, Slc18b1, Tjp1, Dync1i2, Ablim2, Gm20431, Eef1e1, Swi5, Gm29609, Cacnb1, Cep72, Gpd2, Hoxd3, Kcne1, Myl4, Lypd1, Insig2, Nmnat1,
Cnppd1, Mtss2, Plekhg4, Prex2, Shisa4, Slc17a5, Cfap58, Mphosph8, Zbtb32, Gapvd1, Patj, Bckdhb, Micos13, Entpd7, Ogt, Rpl9, Hadh, Dennd2c, Ints4, Pex19, Pbld1, Dcst1, Ssna1, Limd2, Ganc,
Ggact, Cped1, Vps18, Esf1, Sod1, Prrc1, Baiap2, Pnkp, Clcn7, Arid4a, Dars1, Fzd4, Ctsl, Necab1, Plxna3, Sema6a, Stoml2, Zfp36l3, Lrp1, Smim22, Nynrin, Slc4a8, Slc4a3, Mogat2, Shld2,
Ift54, Ttbk1, Ppp2r1a, Crtc2, Kcnj10, Unc79, Npas4, Or2at1, Spata2l, Mbnl3, Whamm, Gm20695, Clmp, Cutc, Trim25, Lrrc30, Ophn1, Rps17, Ccdc191, Elp6, Cd8a, Mtch1, Mrpl37, Txlnb, Slc35g2,
Rap2c, Tbl2, Pcid2, Ccdc73, Sgo2b, Msto1, A730071L15Rik, Tmem229a, Inpp4a, Prmt8, Sdhaf3, Trpm8, Ulk4, Nav3, Ubr1, Sdccag8, Bace1, Nutf2, Cbln3, Tspo2, Dcaf8, Traf3ip2, Ppig, Ran, Klk1b21,
Nit2, Gstm5, Cfap57, Osr2, Pofut1, Rprm, Edem1, Nup43, Hap1, Mxd4, Tsc22d1, Ncoa5, Gip, Cdkl2, Naga, Rpgr, Dll3, Tmc7, Ncdn, Ifnar2, Stk32b, Xcl1, Insc, Mapk12, Irag1,
Klf5, Gapdhs, Lrpprc, Spaca6, Lrrc37, Tarbp2, Zc2hc1a, Smpd2, Rell2, Gtf2h3, Nphp1, Plaa, Capzb, Tprn, Rbl2, Gna15, Sema5b, Entr1, Zfp800, Poln, H2bc3, Hnrnpab, Srsf10, 2810408A11Rik, Zfp941,
Fam114a1, Ikbkg, Gphr, Immp2l, Vrk1, Gdap1l1, Srgap1, Tmem130, Col1a2, Efcab9, Yif1b, Dusp12, Aig1, Pals2, Klhl32, Ece2, B4galt3, Aif1, Txndc11, Ttc4, Farp2, U2af1, Sat1, Pigw, Zfp119a,
Specc1l, Hint3, Atl1, Mrps15, Zfp707, Lias, Rnf135, Nlrx1, Ccdc121rt2, Pot1a, Zcchc14, Lrrc38, Gfm1, Foxh1, Atxn2l, L3mbtl3, Dhrs9, Polr3d, Kifc5b, Fancg, Bok, Tafa5, Aunip, B430218F22Rik, Spint1,
Cspg4b, Phpt1, Ifitm7, Rbm3, Tex26, Rbm26, Med14, Exog, Ube2z, Ctbp1, Setd1a, Ydjc, Slc22a23, Dst, Zfyve26, Atp5f1c, Tmem11, Top2b, Tmem168, Cimip2a, Cage1, Ctsc, Strn3, Nkx3-1, Scap,
Strada, Tfcp2l1, Phtf1, Foxp4, Prkacb, Gm9925, Hspa14, Pip4k2a, Sf3b2, Foxi2, Stxbp1, Lrwd1, 4930524J08Rik, Naf1, Rpgrip1l, Gtpbp2, Psrc1, Rpl12, Tst, Scai, Csrp2, Zfp661, Npbwr1, Smim12, Rabl2,
Hlcs, Ltb, Dnaaf4, Tfb2m, Megf10, Cnnm3, Phax, Scgb3a1, Ccl27a, Il17rd, Gsta4, Prrt2, Golga2, Dnaja4, Ubash3b, Dclk1, Xbp1, Hmox1, Dlx4, Miga1, Kcna1, Aplp1, Pmp2, Furin, Slc26a5,
Trmt1, Klhl36, Hacd4, Stk11, Tsc22d4, Tmem65, Rbpj, Vwa3b, Cnot11, Picalm, Spa17, Cntnap5c, Upk3a, Pcmt1, Rasl10a, Coa7, Large1, Brwd1, Slc4a1, Ankrd55, Dnajc17, Smoc1, Ptgds, Btbd8, Slc36a4,
Actr5, Mix23, Clcnkb, Bend3, Fv1, Arfgap2, Kif5c, Papss1, Frmd7, Slc1a3, Nptxr, Gid4, Rai14, Cnst, Tex19.1, Zbtb20, Fgd6, Zfp286, Eeig1, Dusp29, Ihh, Coa8, Hnrnpf, Thsd1, Map3k1,
Atf1, Tuba1b, Calm1, Ccdc47, Siae, Epha7, B3galt5, Alox12e, Gopc, Tomm20, Tmem175, Metap1, Ccdc112, Camk2g, Inip, Gdi1, Fam120a, Frmd5, 2700049A03Rik, Or2t43, Entpd2, Rab35, Hhipl1, Rabif, Wdr73,
Itgb3bp, Klf8, Otof, Zfp281, Prr3, Unc45a, Gjd2, Nagk, Cox4i2, Taf8, Gm11444, Actr3b, Endod1, Tmcc3, Creld2, Sox12, Ift56, Hnf1a, Chpf, Ntf5, Klhl24, Samd4, Spred1, Ift20, Sec24c,
Zfyve1, Sqor, Dnajc6, A930033H14Rik, Rassf2, Vpreb1a, Pcsk6, Cenpn, Slc25a19, Brdt, Trim2, Abce1, Cd55b, Slc38a1, Kmt5c, Ino80d, Rab20, Tbc1d32, Nopchap1, Rhpn2, Med18, Ccdc42, Dtwd1, Phf3, Gm28047,
Scarf2, Ppil4, Gramd2a, Ppp1r9a, Adnp2, Tceal9, Dmc1, Hip1r, Wbp11, Kifc3, Trip11, Scn11a, Ift172, Itgb1, Pnrc1, Wwc1, Cmtm4, Usp3, Adcy7, Ttc8, Nacc2, Lrif1, Myo10, Shank2, Tcf7l2,
Hsp90ab1, Hoxb2, Sack1h, Inpp5e, Pop1, Plod1, Slx4, Tmem151a, Hr, Naalad2, Nacc1, Krtdap, Gps1, Tank, Csdc2, Rsph6a, Mrps26, Caps2, Pak6, Stard3nl, Fdft1, Zc3h12c, Slk, Scyl3, Fbxw17,
Rab4a, Slc9a2, Leng8, Rbm19, Osbpl9, Pde7b, H3-3a, Mindy2, Cdca5, Popdc2, Fam184a, Gsx1, Nln, Zfp110, Rcor1, Pin1, Gde1, Ipmk, Alkbh3, Kdm6b, Orm1, Tysnd1, Elfn2, Prrc2a, Cdkn2d,
Cntn1, Ntaq1, Parp2, Sh3tc1, Ramac, Abcd3, Capza2, Spg7, Ralb, Apold1, Ubac2, Uqcrq, Tspan18, Vmn1r77, Thumpd3, Gm14393, Ak1, Erlin1, Cebpb, Lypd4, Map2k6, Sprtn, Fgd3, Sptssa, Fbrsl1,
Tcl1, Clcn1, Ago3, Lmntd1, Acy3, Adat1, Sgtb, Tpr, Extl2, Hspb6, Uckl1, Pkig, Pet117, Adgrl4, Tbx15, Casp3, Sidt1, Fbn2, Trpm5, Pars2, Cep112, B4galt4, Med24, Rhbdd2, Mtf1,
Sumo2, Chchd2l2, Acox3, Degs2, Slc66a1, Pdcd10, Inpp5k, Ywhag, Fndc7, Ppp4r4, Washc1, Ltbr, Erh, Zfp511, Myzap, Unc13b, Cenps, Gramd1a, Ncoa1, Zbtb33, Dynlt3, Elane, Ccdc3, Ik, Hinfp,
Antxrl, Kank2, Tbx2, Cdk14, Rad51c, Osgin1, Nup214, Tmem25, Tmem98, Qrfprl, Sf3a2, Ptprm, Cenpf, Fam209, Nob1, Ezh1, Prkca, Trps1, Wtap, Tob2, Oaz1, Trem2, Pak3, Nfrkb, Sspn,
Man2a1, Lgr5, Ccdc93, Ddx23, Rnasel, Cyb5d2, Hs3st2, Ifitm5, Tacc3, Yju2b, Nptx1, Trmo, Zfp235, Scmh1, Ssb, Acvr1b, Slc26a11, Dnmt1, Cdc42ep4, Tbp, Psd3, Ckap2l, Nudcd1, Hikeshi, Naaladl1,
Cpap, Sar1b, Tmem200c, Gata3, Ttf2, Spout1, Cog5, Gngt2, Asrgl1, Cttn, Slc7a6os, Mrpl38, Rab8b, Sirpa, Syn1, Mmd, 2410002F23Rik, Erg28, Fam124b, Tmem109, Cxcl3, Eif1b, Sox30, Uqcr11, Abcb8,
Rgs9bp, Tifa, Asap2, Mtnr1a, Guf1, Pak1ip1, Atp4a, Dhx16, Vps51, Ddx39b, Ciart, Igkv8-28, Ccdc59, Mapkap1, Onecut1, Zfp7, Mapk8, Prmt3, Nars1, Zc3h15, Eif4a3, Sohlh2, Iqcg, Nudt7, Aagab,
Cdyl, Tmem220, Gm3667, Trim27, Adam19, Tspan9, Phospho1, Pitpnm2, Trpc1, Clk3, Cdh10, Chchd4, Mrpl52, Tubg2, Ube2l3, Slc7a2, Fasn, Snx10, Spag1, Ywhab, Timp3, Cmc4, Rasal1, Inf2, Dgkb,
Tars2, Slc35d3, Pxmp4, Rmnd1, Cd300c, Tmem190, Evi5, Zfp868, Ormdl1, Prpf39, Slc6a5, Mpped2, Cyp1a1, A830031A19Rik, Cd248, Otp, Mknk1, Abcb1a, Ndrg2, Sh3rf2, AI987944, Syne2, Il17rc, Akt2, Hsf2,
Ripor2, Pclaf, Tzmp1, Eps8l2, Ly6e, Prokr1, Zdhhc7, Slc15a4, Usp43, Stil, Creld1, Trex2, Arap2, Rab34, Urod, Srrm3, 1700010I14Rik, Eva1a, Zfand2b, Trpm7, Ndufa12, Kctd8, Prmt7, Pus3, Prkce,
Gpatch1, Actr1b, Srfbp1, Pkia, Epb41l5, Ankrd26, Med4, Aanat, Mfap3, Fam110a, Hmcn2, Btrc, Eml3, Adamts18, Sema4f, Ccdc158, Eif3i, Renbp, Lin28a, Klk1b9, Vps4b, Rnaseh2b, Haus7, Adam12, Mrtfb,
Gadd45b, Egln1, Gm10406, Mrpl20, Cln3, Rps15a, Cxadr, Ift22, Or2b11, Krr1, Serbp1, Itga5, Nt5c3, Hat1, Ciapin1, Parp11, Canx, Muc6, Rpap2, Mphosph10, Card19, Med31, Brd8, Tigar, Tsen15,
Wnt5a, Adam11, Lmnb1, Gata2, Mal, E2f1, P3h3, Fam8a1, Epg5, Tra2b, Tmem64, Doc2a, Slc37a1, Vasp, Zmym1, Saxo1, Zfp2, Manba, Casz1, Rcan1, Pcbp4, Fiz1, Cd200, Chd8, Runx2,
Abcb10, Gart, Cops8, Zfp438, Btbd10, Ncoa6, Tmf1, Adcy4, Egf, Them6, Mrpl21, Sec14l3, Ca2, Mrpl47, Rft1, Rnaseh1, Homer1, Slc20a2, Rnh1, Cspg5, Zranb3, Scrt1, Fam110d, Sec14l2, Mrm1,
Commd7, Krt18, Kat6b, Kctd18, Hsp90b1, Rsad1, Snapc3, Bms1, Msl3l2, Atp11c, Mgat5b, Zfp319, Ovca2, Gps2, Prim2, Gpr180, Zfp92, Maskbp3, H2-T24, Hells, Tmem62, Rab24, Ube2d1, Gpr142, Cntn2,
Cdip1, Sectm1b, Spty2d1, Snx31, Llgl1, Clstn1, Cyp2u1, Cfap251, Atp5po, Arhgap18, Riok3, Hspa8, Il7, Tm2d2, Map2, Ubald1, Pdxdc1, 4930438A08Rik, Cisd2, Cops6, Extl1, Nceh1, Ubc, Fads6, Lpin3,
Gpr107, Bpgm, Mff, Adgrl2, Ankrd28, Haus1, Zfp467, Dync1i1, Agrn, Clspn, Hacd2, Pgk1, Ccdc169, Clu, Tor1aip2, Bysl, Septin7, Gosr1, Ncbp2as2, Oprm1, Dusp22, Clk2, St3gal4, Nrf1, Zfp365,
Kif20a, Pkdrej, Atp6v0a4, Plxna4, Lacc1, Dmac2l, Elovl2, Pag1, Lenep, Rorc, Hemk1, Kank4, Cd2, Tsen54, Pbx2, 9230106D20Rik, Slc25a35, Stk38, Zfp28, Sema3a, Igf2bp1, Zranb1, Adm, Taf1a, Msln,
Lgals4, Med12, H2bc4, Efcab11, Nsun7, Tmx2, Fam43a, Celf5, Mlf2, Mgat4b, Dbp, Zfp292, Grk2, Gab1, Porcn, Hmx2, Nt5m, Slc33a2, Fam53a, Brinp1, Pten, Them4, Tlr5, Tcstv6a, Tm2d1,
Tmem164, Zfp748, Scnn1g, Rp9, Brap, Ppp1r18, Elmod1, Med12l, Vwa5b1, Slc35e2, Arfgef3, Snx30, Vps13b, Acer1, Jdp2, Rpap3, Chtop, Ccdc120, Dnajc22, Armh3, Nudt19, Macrod1, Lck, Dtx2, Isy1,
Aen, Trim14, Mcm7, Wdr55, Hmgcll1, Stx6, Thoc6, Coro6, Ccnl1, Arhgap12, Pdcd6ip, Uhmk1, Gphn, Arhgap32, Or10p21, Armc2, Echdc2, Cdc42, Agpat5, Btbd16, Tusc3, Mafk, Ccnjl, Fbxo27, Tns1,
Lyn, Aacs, Vps50, Zbtb38, Armcx5, Kcnh4, Trp53rkb, Cyp2b10, Ppm1j, Rictor, Cnpy1, Cybrd1, Aire, Rnf145, Mpv17l2, Cirsr, Mbd2, Alk, Stx8, Mpdu1, Nwd2, Strn4, Dnm3, Nip7, Tubgcp2,
Rec8, Snap91, Cabp1, Plcb2, Gabrd, Suz12, Il9r, Cbln1, Igsf8, Zfp607a, Kcnmb2, Itgbl1, Lnpep, Rps6ka5, Prickle1, Mst1, Cep350, Rnf43, Dmac2, Ap1g2, Wipi1, Map1lc3a, Ctdnep1, Cysrt1, Rnf7,
Ets1, Oxtr, Npm1, Lipg, Rpe, Aktip, Ulk1, Tab1, Eya4, Fan1, Wnt4, Dnttip1, Dexi, H2ac18, Gm9978, Cpeb3, Sgsm2, Crispld2, Cldn7, Grin3b, Mmut, Pcdhgb1, Igfbp2, Mroh5, Tmem19,
Lhfpl4, Ift52, Alkbh5, Raver2, Ugp2, Map3k6, Psen1, Pou2f1, Tnk1, Nop53, Kcnh2, P4ha3, Ykt6, Sp4, Vangl2, Gm20547, Kdm3b, Lpcat4, Syne3, A430033K04Rik, Cfap97d2, Slc35e1, Slc9d1, Tom1l1, Aldoa,
Glis2, Pdyn, Grsf1, Atg16l2, Stx1b, Slc72a1, Zkscan17, Pla2g6, Zeb1, Safb2, Slc15a2, Arhgap8, Tsen2, Igsf10, Pmp22, Ccdc183, Gm5148, Has3, Cdkn3, Procr, Tmem208, Etv6, B4gat1, Chrac1, Aqp11,
Ascc1, Mterf3, Ythdf1, Kcne3, Phf13, Xpo1, Rnf41, Pitpnc1, Vwc2l, Ddit4l, Slc60a1, Rnpc3, Aoc1, Tenm4, Shfl, B4galt1, Lama2, Ggcx, Nemp1, Chadl, Zfp558, Ccl25, Yju2, Gulo, Mmp25,
Pygo1, Hgsnat, Zfp458, Hey2, Ptpdc1, Phtf2, Fto, Golt1b, Brca2, Rfc4, Nags, Qrfpr, Cacna1e, Cmklr1, C2cd4a, Fndc1, Srek1ip1, Vta1, Slc32a1, Cenpp, Lcp1, Nkg7, Ccl20, Clmn, Rgma,
St7, Ubl4a, Rab11fip1, Plag1, Hoxd12, Ctps2, Slc38a12, Tbc1d8b, Fhad1, Nup153, Brpf3, Erbin, Treml1, Atp13a3, Slc18a1, Rngtt, Ptges3l, Dmkn, Inafm2, Parg, Dzip1l, Msh2, Erp44, Ppan, Ctnnb1,
Cd22, Apoc2, Socs1, Fbxw4, Rnf125, Ugt1a5, Snx9, Snap23, Calcoco1, Pgap1, Gmip, Jmjd4, Gnb3, Tnfsf13, Zfp524, Lipc, Dscc1, Kiss1r, Atp6v0e, Dpy19l4, Gstt2, Set, Smad5, Bambi, Kcnma1,
Crat, Primpol, Smim8, Smc5, Smpd4, Hspa2, Hoxa3, Ybx2, Rbm43, Ncs1, Cacna1i, Drc11, Lyrm7, Nhlrc2, Tfap2c, Cldn19, Clec2d, Sp3, Sco1, Aven, Has2, Ctxn1, Tlcd2, Tom1, Cdh7,
Dolk, Ndufaf5, Tfb1m, Tspyl4, Mier2, Rara, Zfp335, Adamtsl2, Dapk3, Agt, Fasl, Atg101, Tubgcp5, Irs3, C1ql2, Tjp2, Ppp2cb, Abi3, Gucy1a2, Tada1, Mapk1, Creb5, Stx5a, Fgfrl1, H2-Eb2,
Leprotl1, Ccbe1, Tff1, Dusp4, Tigd5, Ppp3ca, Mroh4, Tmem79, Rubcn, Lrrc52, Zdhhc4, Htr6, Nemf, Gas2, Chmp5, Astn1, Lama5, Ndufv3, St3gal5, Fabp7, Ryr3, Rhobtb1, Cdr2, Plscr3, Itln1,
Fanca, Mapk7, Sdf4, Slc38a10, Pik3r6, Slc41a2, Ttc22, Def8, Apobec3, Gpr12, Dab2ip, 5730522E02Rik, Zfp493, Ier3ip1, Usp40, Trim30b, Patz1, Nipal2, Atxn2, Lin54, Tacr1, Ephb4, Cd276, Tmem41a, Ndufb11,
Igdcc4, Gpr88, Irgm1, Iqsec1, Sgk1, Pgf, Cfdp1, Ubl3, Hnrnpl, Elovl7, Gk, Camk1g, Camk2n1, Exd1, Dll4, Sptssb, Rhbdl2, Prdm11, Ube2j2, Pstpip2, Glmn, Irx6, Got1, Dstn, Rab3a,
Cxcl11, Dguok, Daam1, Gm8113, Cep63, Uqcc2, Grik3, Fubp3, Gemin2, Nckap5, Abl2, Ndufs1, Kat7, Nup35, Rapgef6, Ncbp1, Dagla, Tnfrsf1a, Mybpc3, Slc8b1, Cnnm1, Fastkd1, Dhx15, Cracr2b, Hs3st6,
Kbtbd4, Syde2, Pde1c, Arx, Pex11a, Rtkn2, Tesmin, Vdac1, Fastk, Cdk2ap1, Rnf13, Rnf111, Atp10a, Tango2, Dlgap2, Tmem106b, Dab2, Syt14, Gnl3l, Paf1, Neurl1a, Atad2, Tmem140, Dapk1, Pitpnm1,
Afp, Gm6658, Snrpg, Dhrs4, Ndst1, Ormdl2, Pdp1, Sec16b, Notum, Jade3, Flrt3, Prss56, Ubr3, Trpc7, Rnf144b, Atp6v0c, Efcab6, Dcaf7, Rsph4a, St6galnac4, Prok1, Ctnnal1, Dync1li2, Psors1c2, Gli2,
Fbn1, Dhx32, Atl2, Fbxw7, Gria2, Ssx2ip, Dok4, Npas1, Chd2, Map2k4, Rbm14, Hes1, Olfml2a, Ormdl3, Zfp663, Prkcb, Kdelr3, Spcs1, Jtb, Cct4, Kif18b, Dysf, Edc3, Pheta2, Stard5,
Otud7a, Bccip, Sat2, Gk5, Naa16, Carmil3, Wfdc6b, Syt8, Herpud1, Calr, Zfp410, Tatdn3, Rtp3, Otud3, Vps13a, Comt, Wnt7a, Gm973, Phf19, Limk1, Erg, Zfp688, Rpl18, Gnat1, Syk,
Lpar2, Farp1, Prodh2, Rab8a, Gm5134, Tubb6, Paqr7, Dgcr6, Psmb1, Nbl1, Marf1, Gm21992, Aox1, Tmprss2, Sorl1, Smyd3, Traf2, Gmds, Cdnf, Npffr2, Atp13a1, Zscan29, Tmem198, Begain, L3mbtl2,
Ccdc141, Ptges3, Ndufaf1, Lsm1, Trmt5, Nt5dc3, Pcdh12, Dhx36, Ssr3, Dpp7, Slc12a4, Tmem14a, Fam229a, Smox, Tbc1d16, Spock2, Sestd1, Larp7, Ccdc125, Irgq, Skor2, Ccdc30, Dbx1, Srpx, Zswim5,
Gtf3c4, Mroh8, Slc31a1, Ralgapa1, Pla2g2a, Hacd3, Fbxo36, Camkv, Fbl, Nedd9, Mpp7, Mnmip1, Scaf1, Galk2, Zc3h12d, Tm4sf5, Unc5cl, Ramp1, Spaar, Gm4553, Tmed2, B3galt1, Gorasp2, Rab1a, Tent4a,
Serpine2, Pnoc, Slc4a5, Nadk, Rhoj, Tal1, Kctd17, Ube2ql1, Ubp1, Glipr2, Otud4, Stau2, Dkk3, Adamts15, N4bp2l2, Dlk1, Rnf103, Prss36, Msh5, Mapk9, Dnajb13, Mef2a, Obi1, Lhpp, Brox,
Lrrc55, Grin2b, Ccnq, Klhdc4, Scly, Capn11, Mfap1a, Plekhd1, Dvl1, Igdcc3, Dyrk1b, Dclre1a, Rhot1, Ddx20, Pdcd5, Zfp672, Pi4kb, Polr1e, Srp14, Mnx1, Mest, Mcam, Atp5mc2, Memo1, Ctsa,
Zc3h11a, Sptbn4, Ebpl, Hnrnpk, Prkn, Gm20517, Tacc1, Prpf4, Cldn10, Klhl3, Dnase1, Clec2l, Rbm4b, Cops4, Bdp1, Sntg2, Pde8a, Sgsm1, Tafa4, Gm14180, Gper1, Aifm1, Wdr45b, Supt6, Map3k11,
Mafg, Caap1, Paox, Ephb3, Pigyl, Stmnd1, Tfip11, Hmg20b, Cdkn1a, Rasgef1c, Ell, Dis3l, Tsg101, Cnga4, Foxp3, Rassf8, Jmjd6, Itpr3, Hsd17b3, Ca9, Vps16, Rgs12, Arhgef7, Ppp2r2b, Tex46,
Hmox2, Qtgal, Wdr76, Tdp1, Dele1, Ddah2, B3gnt5, Zfp57, Ahcyl1, Zup1, Tcf12, Ten1, Edar, Atf3, Kcnk3, Xndc1, Eif4ebp2, Zfp184, B3gat2, Tor3a, Syt12, Slc9a6, Acacb, Oscp1, Pecr,
Epsti1, Praf2, Map1lc3b, Snap47, Cd68, Thsd7a, Zfp523, Mgarp, Amt, Cyyr1, Cdin1, Akt3, Osbpl1a, Nr2c1, Rbpms, Sec63, Ivl, Ntpcr, Lfng, Cldnd1, Otub2, Tnp2, Cert1, Gcnt1, Jade1,
Dusp10, Arhgef40, Lsm14b, Acbd4, Cep41, Hook1, Cybc1, Ttyh1, Trappc2b, Bcl11a, Pbx1, Slc25a17, Snapc2, Plat, Thg1l, Blcap, Clstn3, Slx4ip, Polr2k, Lca5, Unc119, Lsr, Pagr1a, Ate1, Ruvbl2,
Vezf1, Zc3h7a, Apoo, Bcl2l11, Qrich1, Kiz, Nt5c, Zfp36l1, Eya2, Htr5b, Nktr, Kat6a, Dynlrb1, Phf2, Dbndd1, Slc1a2, Micu1, Tnpo1, Snu13, Bhlhe41, Icam2, Tmem120b, Rps19, Ccdc91, Mrps9,
Adam8, Guca2b, Msrb2, Dixdc1, Elf2, Nfam1, Dlgap5, Jsrp1, Brms1, Rassf5, Zfp784, Ccdc146, Eaf1, Rnf44, Hpse2, Lrrc63, Wnt16, Clta, Rai1, Spmap2l, Stat3, Rps25, Zfp248, Zzef1, Kif6,
Prdm5, Arl2bp, Tex44, Nfkbiz, Zhx2, Spast, Tomm22, Fry, Actn3, Myef2, Myl6b, Hdlbp, Nmral1, Sipa1l3, Ncald, Fastkd3, Acad9, Cd80, Tlcd5, Fryl, Scamp1, Tmem141, Xrcc2, Ndc80, Pcdhga2,
Mrpl48, Cenpb, Rcn2, Rnf123, Mettl25b, Il17b, Nipsnap3b, Blvrb, Pdcl, Megf9, Pisd, Actn1, Abcg3, Naa35, Smpd1, Mrps31, Kiss1, Duoxa2, Zfp341, Cpd, Cadm1, Prxl2c, Pkm, Ssbp2, Lrrc8c,
Scn7a, Adamts3, Tmem233, Faah, Mc4r, Fam91a1, Pde4d, Eif2s2, Rest, Tmem132b, Cpne9, Gja4, Mzt1, Fbxo21, Gm10295, Rbpms2, Plcb3, Iqce, Hdgf, Lyrm4, Nwd1, Asl, Peli3, Vtn, Spdye4c,
Irx3, Gng4, Ndufaf6, Ndufb8, Txn1, Zc3h3, Pdik1l, Pjvk, Plrg1, Atp1b3, Cdk20, Stat5a, Lancl2, Spata32, Aasdh, Galnt3, Dnaja1, Btg3, Psme1, Ntmt1, Phb2, Opa1, Plagl1, Nol8, Trpv2,
Ndfip2, Fkbp3, Alox5ap, Atp2a1, Adap1, Bud31, Nxph1, Cdc14a, Kctd6, Mybbp1a, Scg3, Rps3a1, Ccdc63, Lrp2, Sgsh, Grin2a, Scn8a, Trim45, Frmd6, Ldhb, Mybphl, Aco1, Ube2w, Dach2, Clp1,
Wdr43, Mvk, Zfp512b, Fyco1, Pex5l, Sec31a, Foxi3, Agr2, Pate2, Coa4, Vars2, Greb1l, Auh, Ptpn18, Eva1b, Pdrg1, Bmper, Dgkz, Pabir2, Wdr7, Dcun1d4, Drc10, Nolc1, Calb2, Nol10,
Polr3c, Gdnf, Srd5a3, Rgs14, Nat10, Pet100, Scamp2, Nucb1, Pals1, Usp21, Usf2, Rd3l, Cenpo, Tmem200a, Fstl5, Septin9, Hnrnpr, 1700025B11Rik, Cyp2c23, Ogfod1, Gatc, Frmpd4, Rabep2, Gstm7, Defb29,
Tpx2, Mttp, Zbtb25, Rhbdf1, Sp5, Cip2a, Dnmt3b, Mtcp1, Gin1, Dio3, Cdc7, Lmln, Heatr1, Coro2b, Pmvk, Dusp16, Or2h2, Slc39a5, Cntn5, Serpinb1c, Rpl4, Dgkh, Fam171b, Tmem14c, Timm50,
Ankrd52, Atp6v1e1, Ubqln1, Pank1, Qrsl1, Lbhd2, Ppp1r11, Tnfrsf13c, Gm9996, Efs, Pram1, Dnai1, Zcchc17, Pklr, Tspan15, Tigd3, Bmal2, Zfpm2, Atad1, Cacng3, Clhc1, Sgk3, Dhx33, Faf1, Pax4,
Trp53bp2, Mst1r, Cttnbp2, Foxa2, Bsn, Gm3468, Surf4, Abcc5, Fars2, Rab44, Mtus1, Pole2, Tmem119, Pik3r5, Asph, Slc6a8, Gprasp3, Stx11, Pou5f1, Wsb2, Pggt1b, Cdkn2a, Pcmtd1, Gm1043, Ccsap,
Psmd12, Inhbe, Ptov1, Ucma, Lyrm1, Anxa3, Jazf1, Tcta, Slpi, Stard9, Dph5, Tigd2, Blmh, Dsp, Limk2, Med27, Rpl5, Rab40c, Gmpr, Slc23a4, Mmp14, Art5, Pm20d1, H2ac10, Gm14190,
Mras, Kdm6a, Trrap, Lzts2, Selenon, Stard3, Rassf7, Slc75a1, Trav13-1, Lamb3, Nppb, Kcnq1, Hectd2, Ccdc148, Gpbar1, Cstl1, Sfn, Prrt3, Ccdc136, Depdc1b, Gm49342, Zcchc4, Cfap184, Sema4a, Dnd1,
Ptgr3, Rrp8, Pycr2, Plxdc1, Zfp974, Bpifb6, Mrps22, Gins1, Mycbp2, Cox6a1, Adamtsl1, Slc2a6, Kmt2a, Mmab, Lsm10, Vps54, Dalrd3, Slc6a19, Ptprd, Pianp, Fhod3, Fstl1, Ndufaf2, Dusp18, Pdgfra,
Mboat1, Dctn2, Slurp1, Hsdl2, Sema3g, Setdb2, Wdr3, Rbm12b1, Ywhah, Slc6a11, Ppp3r1, Col6a3, Mettl22, Wiz, Efr3a, R3hdm4, Fzd3, Mmgt1, Ahcyl2, Scn1b, Hoxc5, Coq5, Iapp, Pik3r2, Mbtd1,
Trim68, Dennd3, Sun2, Aatf, Fam220a, Cspp1, Cuedc2, Coq2, Rnf166, A930002H24Rik, Edc4, Kcnq2, Eef1a1, Atp4b, Gm28038, Purg, Rpl29, Npc1l1, Ccpg1, Trex1, Svil, Egr3, Rundc3b, Bpifb1, Rnf32,
Tert, Atp23, Hoxa5, Ccdc51, Dtd2, Exoc3l, Ark2c, Kcna6, Ribc1, Dnah2, Dok2, Syvn1, Ldlrad4, Ptpn3, Tsr2, Pcnx3, Gm11733, Nampt, Itih5, Ndufs2, Neurod4, Ubap2l, Syt15, Ncln, Kdelr1,
Ankrd13b, Prkci, Lmo3, Npr1, Rtca, Cstf3, Jak2, Ybx1, Atad2b, Dis3l2, Pkib, Srsf9, Tmem39b, Kpna1, Fmnl3, BC051142, Blvra, Ubl4b, Htra4, Polr2d, Nup85, Clcn2, Zdhhc12, Stk33, Efhd1,
Psg16, Adamts13, Rimbp2, Tekt3, Pkn3, Irf3, Trim17, Ilkap, Hps3, Xkr7, Fgfr3, Serpinb6d, Iqgap3, Zfp658, Fbxo43, Amd1, Nthl1, Wnt9a, Acadm, Myt1l, Rpl10a, Plekhs1, Med29, Tada2b, AW551984,
Actrt3, Dhx40, Lrrc71, C1galt1, Lbhd1, Hmcn1, Rrm2, Mcu, Rpl41, Hcn4, Ramacl, Uba3, Barx2, Tmem229b, Lonp2, Spg21, Ttl, Cinp, Ttll5, Szt2, Camkk1, Myo1e, Klk15, Eral1, Fkbp5,
Tbc1d10b, Myl9, Foxn3, Klk4, Dlg3, Zswim1, Wdfy1, Kcnk10, Ctbp2, Lce3e, Traf7, Plekha1, Ctf1, Gpr176, Uggt1, Pitrm1, Ube2t, Fgf21, Ccnc, Gmnn, Zfand2a, Cldn12, Prss46, Top6bl, Mef2c,
Amz1, Ca6, Ptafr, Gne, Cops3, Siral2, Ap3s2, Zfp740, Erich4, Csrnp1, Rad51d, Shisa2, Rprd1b, Septin11, Pgls, Nol11, Apbb1, Kcnd3, Arnt2, Dpp3, Cnih4, Chfr, Rrp1b, Acvr1c, Cdk9,
Calb1, Tbl3, Exosc1, Cbarp, Hpn, Lrrk1, Arnt, Psma4, Ar, Csmd2, Mtmr6, Als2cl, Rab37, Abhd14a, Egfl8, Ache, Vamp5, Zfp385a, Ctnnd1, Maf1, Atg9b, Adgrg3, Zmat1, Syne4, Polr3k,
Xpo7, Shmt1, Dmrtc1b, Gpr4, Bag5, Pdcl3, Ahi1, Disp1, Itprid2, Pfn1, Adprhl1, Mterf2, Bltp3a, Srrm2, Acadvl, Habp2, Plek2, Zbtb8b, Atp10d, Wfikkn2, Scnn1b, Plcb1, Cetn2, H2-M2, Palld,
Scamp4, Hhip, Mars1, Aldh1b1, Dicer1, Cenatac, Cdkn2c, Stk16, Kcna2, Tfg, Commd3, Rita1, Prkd1, Pcdhgb6, Sobp, Gdf1, Anapc2, Grk4, Nemp2, Tbkbp1, Commd1, Ubxn10, Rad23a, Ildr1, Ppp1r35,
Msi2, Matn1, Tle4, Tcea2, Ndc1, Esrp1, Slc31a2, B3gnt7, Nacad, Pxdn, Mat2a, Shisa7, Nol4, CN725425, Rfx5, Mllt1, Ifnl2, Dock8, Xkr5, Sdhb, Akap13, Or13j1, Gkap1, Cavin1, Grm3,
Gtf2i, E2f3, Chchd7, Psg25, Sf3a3, Fndc3c1, Myom1, Tmem200b, Slc12a5, Tmub2, Vapb, Polr1h, Btnl6, H2-Q4, Gal3st1, Helq, Sumf2, Rtn3, Rogdi, H2-Q1, Oxr1, Prpf40b, Son, Fam178b, Exosc7,
Ptma, Rnf19b, Xpo6, Mrpl41, Phyhip, Stx7, Lhx3, Actrt2, Sh3kbp1, Cimap2, Colec12, Kif13a, Enho, Ido2, Raet1e, Cyb5r4, Garem1, H2ac12, Oas1d, Or4b1b, Gramd1c, Agbl2, Adat3, Speg, Uqcrfs1,
Lrrc20, Plekhm1, H2-Q2, Cox16, Islr, Crxos, Ripor1, Utp14a, Efna5, Fxyd3, Phactr1, Clock, Saxo4, Hkdc1, Tmprss13, Cap2, Cibar1, Lrrc14, Lmtk2, Pirt, Arpc1b, Tor1aip1, Dmac1, Trhr2, Cptp,
Dzank1, H6pd, Des, Slc22a5, Mrpl17, Nme4, Rbm6, Lig1, Smn1, Cd27, Gm20458, Taf4b, Pomt1, Litafd, Defb10, Eloc, Plekhb1, Camk2b, Clgn, Moap1, Zbed6, Gcc1, Etv4, Dclre1c, Tcaim,
Ctxn2, 8030441M13Rik, Gadl1, Rpl26, Tbc1d9, Ksr2, Klhl7, Tsr1, Slc46a3, Nkain1, Cenpe, Kalrn, Tbck, Usp30, Zfp207, Itm2c, Snai1, Gdpd1, Mtfp1, Nlgn2, Cbl, Krt12, Akap1, Chrnb2, Taok3,
Foxred2, Il16, Agtpbp1, Dnm2, Myo1h, Vgll3, Abtb2, Rab9, Zfp46, Rnf167, Lgmn, Lhx4, Hoxd1, Spata31d1b, Nono, Dll1, Cep68, Spata24, Lypd11, Nfic, Krtap2-22, Gls, Ldlrad3, Serpinc1, Gid8

Transcription factor: Zic2 (zinc finger protein of the cerebellum 2)
